Organism: Homo sapiens
Source: KEA3, PhosD.All library
Content: substrates predicted by PhosD

Predicted substrates (15):
FGR FYN GRB2 LTA LYN MYRF POU2F1 TERF1 TNF TP53 ZBTB25 ZHX1 ZHX2 ZHX3 ZNF33B

Kinase: PDIK1L (PDLIM1 interacting kinase 1 like)
